Regulation of cholesterol biosynthesis by SREBP (SREBF)
Rattus norvegicus, Reactome, Enrichment Map gene sets

Identifier: 10186055
Note: members projected from human orthologs

Genes (6):
Ran, Mbtps1, Scap, Kpnb1, Srebf2, Srebf1
